complex cortical dysplasia with other brain malformations 7
Xenopus tropicalis, Alliance of Genome Resources disease annotations

A complex cortical dysplasia with other brain malformations that is characterized by abnormalities in coritcal brain development that has material basis in autosomal dominant inheritance of heterozygous mutation in the tubulin beta 2B class IIb (TUBB2B) gene on chromosome 6p25.

Identifier: DOID:0090132
Synonyms: CDCBM7; PMGYSA; polymicrogyria due to TUBB2B mutation; polymicrogyria, symmetric or asymmetric; TUBB2B-RELATED CORTICAL MALFORMATION
Parent terms: is a autosomal dominant disease; is a complex cortical dysplasia with other brain malformations
Evidence codes: IEA electronic annotation

Associated genes (8):
- tubb2b (tubulin beta 2B class IIb): implicated via orthology, IEA based on TUB2 (Sce), TUBB2B (Hsa), Tubb2b (Mmu)
- tubb6 (tubulin beta 6 class V): implicated via orthology, IEA based on TUB2 (Sce)
- tubb4b (tubulin beta 4B class IVb): implicated via orthology, IEA based on TUB2 (Sce)
- tuba8 (tubulin alpha 8): implicated via orthology, IEA based on Tuba8 (Mmu)
- tubb (tubulin beta class I): implicated via orthology, IEA based on TUB2 (Sce)
- tubb1 (tubulin beta 1 class VI): implicated via orthology, IEA based on TUB2 (Sce)
- tubb4a (tubulin beta 4A class IVa): implicated via orthology, IEA based on TUB2 (Sce)
- tubb3 (tubulin beta 3 class III): implicated via orthology, IEA based on TUB2 (Sce)
